GO term: trans-Golgi network membrane
Species: Rattus norvegicus
Database: Gene Ontology annotations
Description: The lipid bilayer surrounding any of the compartments that make up the trans-Golgi network.
Identifier: GO:0032588
Synonyms: trans Golgi network membrane
Parent terms: is a organelle membrane; part of trans-Golgi network
Child terms with annotated genes: cytoplasmic side of trans-Golgi network membrane (3)
Aspect: cellular component
Evidence codes: IBA biological aspect of ancestor; IDA direct assay; IEA electronic annotation; ISO sequence orthology; ISS sequence or structural similarity

Genes annotated directly (18):
- Aftph (aftiphilin): is active in, IBA | located in, IEA
- Asap1 (ArfGAP with SH3 domain, ankyrin repeat and PH domain 1): is active in, IBA | located in, ISS; ISO
- Atp7a (ATPase copper transporting alpha): is active in, ISO | located in, IDA PMID:15634787; IEA; ISO
- Cd2ap (CD2-associated protein): is active in, ISO
- Clba1 (clathrin binding box of aftiphilin containing 1): is active in, IBA | located in, IEA
- Cptp (ceramide-1-phosphate transfer protein): is active in, ISO
- Hid1 (HID1 domain containing): located in, IDA PMID:37751424
- Llgl1 (LLGL scribble cell polarity complex component 1): located in, IDA PMID:21856246
- Nlrp3 (NLR family, pyrin domain containing 3): is active in, ISO
- Nsg1 (neuronal vesicle trafficking associated 1): located in, IDA PMID:28874679
- Nsg2 (neuronal vesicle trafficking associated 2): located in, IDA PMID:28874679
- Rab31 (RAB31, member RAS oncogene family): is active in, IBA | located in, ISS; IEA; ISO
- Scamp5 (secretory carrier membrane protein 5): is active in, IBA | located in, ISO
- Slc9a8 (solute carrier family 9 member A8): is active in, IBA | located in, ISS; ISO
- Sting1 (stimulator of interferon response cGAMP interactor 1): is active in, ISS; IEA; ISO
- Stx6 (syntaxin 6): located in, IDA PMID:30962439; IDA PMID:9243506; IEA; ISO
- Tepsin (TEPSIN, adaptor related protein complex 4 accessory protein): is active in, IBA | located in, ISO
- Tmem79 (transmembrane protein 79): is active in, IBA | located in, ISS; IEA; ISO

Genes annotated directly: located in, ISO (13):
Atp9a Baiap3 Cracr2a Gnas Kif13a Marchf1 Myo1b Nme4 Pld4 Rab11fip3 Slc30a5 Stx11 Vps13b

Genes annotated directly: is active in, IBA | located in, IEA; ISO (5):
- Arfip1 (ARF interacting protein 1)
- Arfip2 (ARF interacting protein 2)
- Cabp7 (calcium binding protein 7)
- Caln1 (calneuron 1)
- Scamp2 (secretory carrier membrane protein 2)

Genes annotated directly: is active in, IBA (4):
Scamp1 Slc66a2 Pick1 Scamp4

Genes annotated directly: located in, IEA; ISO (4):
- Clip3 (CAP-GLY domain containing linker protein 3)
- Kiaa0319l (KIAA0319 like)
- Slc30a6 (solute carrier family 30 member 6)
- St3gal1 (ST3 beta-galactoside alpha-2,3-sialyltransferase 1)

Genes annotated directly: located in, ISS; ISO (4):
Atp7b, Bpnt2, Fcmr, Fut9

Genes annotated directly: located in, ISS; IEA; ISO (7):
- Ndst1 (N-deacetylase and N-sulfotransferase 1)
- Mmp24 (matrix metallopeptidase 24)
- Rab11a (RAB11a, member RAS oncogene family)
- Tmem165 (transmembrane protein 165)
- Atp2c2 (ATPase secretory pathway Ca2+ transporting 2)
- Lgr5 (leucine rich repeat containing G protein coupled receptor 5)
- Bok (BCL2 family apoptosis regulator BOK)

Further genes annotated to more specific terms (3):
Cerk, Arf1, Pi4kb
